Organism: Homo sapiens
Source: Probes & Drugs

Targets (22):
- G6PD (glucose-6-phosphate dehydrogenase): biochemical pActivity 4.32
- GABRA1 (gamma-aminobutyric acid type A receptor subunit alpha1): antagonist; biochemical pActivity 5.6
- GABRA2 (gamma-aminobutyric acid type A receptor subunit alpha2): antagonist; biochemical pActivity 5.6
- GABRA3 (gamma-aminobutyric acid type A receptor subunit alpha3): antagonist; biochemical pActivity 5.6
- GABRA4 (gamma-aminobutyric acid type A receptor subunit alpha4): antagonist; biochemical pActivity 5.6
- GABRA5 (gamma-aminobutyric acid type A receptor subunit alpha5): antagonist; biochemical pActivity 5.6
- GABRA6 (gamma-aminobutyric acid type A receptor subunit alpha6): antagonist; biochemical pActivity 5.6
- GABRB1 (gamma-aminobutyric acid type A receptor subunit beta1): antagonist; biochemical pActivity 5.6
- GABRB2 (gamma-aminobutyric acid type A receptor subunit beta2): antagonist; biochemical pActivity 5.6
- GABRB3 (gamma-aminobutyric acid type A receptor subunit beta3): antagonist; biochemical pActivity 5.6
- GABRD (gamma-aminobutyric acid type A receptor subunit delta): antagonist; biochemical pActivity 5.6
- GABRE (gamma-aminobutyric acid type A receptor subunit epsilon): antagonist; biochemical pActivity 5.6
- GABRG1 (gamma-aminobutyric acid type A receptor subunit gamma1): antagonist; biochemical pActivity 5.6
- GABRG2 (gamma-aminobutyric acid type A receptor subunit gamma2): antagonist; biochemical pActivity 5.6
- GABRG3 (gamma-aminobutyric acid type A receptor subunit gamma3): antagonist; biochemical pActivity 5.6
- GABRP (gamma-aminobutyric acid type A receptor subunit pi): antagonist; biochemical pActivity 5.6
- GABRQ (gamma-aminobutyric acid type A receptor subunit theta): antagonist; biochemical pActivity 5.6
- GLRA1 (glycine receptor alpha 1): antagonist
- GLRA2 (glycine receptor alpha 2): inhibitor
- GLRA3 (glycine receptor alpha 3): inhibitor
- GLRB (glycine receptor beta): inhibitor
- TNFSF11 (TNF superfamily member 11): antagonist

Compound: THIOCOLCHICOSIDE
